# ZNF555 (zinc finger protein 555)

Organism: Homo sapiens
Source: ChEA3 tissue library, urinary
Content: genes co-expressed with the factor in samples of this tissue

Co-expressed genes (300):
ZFP14, ZNF605, ZNF225, ZNF470, LRRC49, ZNF765, CTD-2554C21.2, ZNF568, ZNF426, ZNF268, WHAMMP3, CA5B, ZNF250, ZNF788P, ZNF583, DCDC1, ZNF549, ARHGAP28, MCPH1, ZNF490, PPIP5K2, SMIM8, RP11-111M22.2, GTPBP10, DET1,
ZNF345, CSPG4P12, ZNF567, FAM186A, CHST6, CROCCP3, NUBPL, GOLGA8R, ZNF844, C12orf76, ZNF273, XKR4, HELB, ZNF660, ZNF611, CDKL5, TMEM236, PIK3C3, ZNF19, KRABD4, USP33, C2orf92, ABCC9, RP1-274L7.4, METTL15,
ZNF785, ZNF154, SLC26A8, ZNF813, LILRA5, DNAL1, ZNF665, TMEM266, BMPR1A, TPTE2P2, ERCC4, ZNF200, FAM47E, ZNF519, SSBP2, ZNF564, ZKSCAN3, RP11-10O17.1, SPEF2, FTO, ZNF546, XPNPEP3, PUS7L, WHAMMP2, RP11-849H4.2,
ALG11, ZNF790, SCAI, KCNB1, ZNF429, WNK3, CCDC30, ZSCAN30, TEX9, KIAA2012, TPH1, ZNF793, ANGEL2, SUGT1, TMEM212, CFAP107, EYS, WTIP, ZNF26, ZNF774, ZNF677, DLEU1, PARP15, PGM5P2, CTCFL,
GLB1L3, ZNF264, RRN3P1, FRRS1L, CEP43, ZNF285, ZNF347, ZNF493, ASB3, FAM153B, RP11-308D16.2, ABRAXAS1, SRGAP1, OPRD1, TMEM182, SLC4A8, RP11-58E21.1, ZNF570, RP11-307A17.2, IFT38, ZNF506, GPATCH2L, PCDHA4, PDE11A, AP4S1,
DTWD1, ADAMTSL3, SBF2, FAM9C, ZFP37, WDPCP, KLRD1, AMN1, ZNF124, NPFFR1, KPNA5, STXBP4, RP11-74M13.4, FAM221A, TOGARAM2, PIGL, ZNF674, GPALPP1, GTF2IP7, CFAP54, SVOP, CATSPERB, ZNF37BP, OR7D2, FAM74A4,
ZNF286B, SEPTIN7P2, AC008132.13, CYSLTR1, CYB5R5, OLA1P3, REDIC1, PKD2L2, KIR3DX1, ZNF37A, SLC35A3, DPY19L2P2, RP11-586D19.1, RP11-646I6.3, SMIM31, UGGT2, ZNF487, LILRA2, ZNF28, ORC4, SULT1B1, RP11-153M7.3, SLC25A45, HNRNPA1P54, ZNF708,
ZNF548, ZNF726, ODF2L, CCDC122, HMGN2P46, XKR5, GPR37L1, CCDC90B, ZNF141, CCDC125, TBC1D8B, ZNF559, KIAA1328, ZNF280D, ACBD7, RP11-169L17.3, ZNF100, DNAJC24, RP11-726G1.1, RP5-1000K24.2, GPR82, ACSL6, USP8, KCNE4, MTO1,
ZNF169, GALR1, SV2C, C4orf36, ZNF562, EFCAB11, RPAP2, EFCAB6, PAAF1, TTC16, ZNF616, ZNF772, ADCY2, ZNF20, ABHD18, ATP6AP1L, SAG, EIF4E, KCNA7, SCIMP, MAGI2, ZNF329, ZNF559-ZNF177, SPINK9, GRAMD4P3,
QTMAN, TTC5, LINC00680, POLR1HASP, RFTN2, DNAJC10, HAUS2, FAM241A, NOS2P3, S100PBP, CHRNB4, FAM204A, NBPF9, TCF23, SLC24A4, SFT2D2, HTN1, MEFV, NKAP, ALG10B, EML6, UNC79, CEP126, PDE6A, CLLU1,
ZC3H8, ZNF197, MIPOL1, ZNF891, EFHC1, CORIN, CCR4, USP49, OPHN1, ZNF714, COL28A1, ZC3H6, ZNF829, FAM227A, PCDHA9, ZNF814, ZNF430, ZNF843, ZNF543, FBXO24, BMS1P1, CRYBB2P1, P2RX7, ANKRD30BP2, ZNF571,
ZFP82, NOPCHAP1, LCLAT1, POU5F2, ZNF780A, ZNF8, RP11-226E21.4, GSG1, SERPINA10, ATCAY, RP11-551L14.4, POLK, RP11-15G8.1, MLANA, FGF13, ZC3H12B, CTD-2206N4.4, RDH16, TIMM23B, ZNF383, MAPKAPK5, GNRHR2, EFCAB5, CEP41, ZBTB8B
